microRNA set: GCGGGCU
Species: Mus musculus
Database: miEAA, miRBase Seed family mature

microRNAs (1):
- mmu-miR-6538
